# Lysozymes (GH22)

Organism: Drosophila melanogaster
Source: FlyBase gene groups

Members (17):
CG11159, CG14823, CG16756, CG16799, CG30062, CG6421, CG6426, CG6429, CG6435, CG7798, CG8492, LysB, LysD, LysE, LysP, LysS, LysX

Identifier: FBgg0000606
Parent terms: subgroup of O-glycosyl hydrolases (OGH)
